MAGI1 (Homo sapiens): relations recorded in MSigDB transcription factor motif sets

MAGI1 has its expression controlled by CREB1; FOXA1; FOXJ1; FOXO4; GCM1; LEF1; MYOD1; NRF1; PAX4; REPIN1; SP1; TCF3.